Gene list: Activation Of Ca-permeable Kainate Receptor R-HSA-451308
Species: Homo sapiens
Database: Enrichr library Reactome 2022
Set type: genes taking part in a curated pathway
Resource: https://reactome.org/download-data

Genes (9):
- CALM1 (calmodulin 1)
- DLG1 (discs large MAGUK scaffold protein 1)
- GRIK1 (glutamate ionotropic receptor kainate type subunit 1)
- GRIK3 (glutamate ionotropic receptor kainate type subunit 3)
- GRIK4 (glutamate ionotropic receptor kainate type subunit 4)
- GRIK5 (glutamate ionotropic receptor kainate type subunit 5)
- LLGL1 (LLGL scribble cell polarity complex component 1)
- MPP3 (MAGUK p55 scaffold protein 3)
- NCALD (neurocalcin delta)
